# associative learning

Organism: Caenorhabditis elegans
Source: Gene Ontology annotations
Aspect: biological process
Evidence codes: IGI genetic interaction; IMP mutant phenotype

Learning by associating a stimulus (the cause) with a particular outcome (the effect).

Genes annotated directly (13):
- glr-1 (Glutamate receptor 1): involved in, IMP PMID:11439453
- gap-1 (C2 domain-containing protein;GTPase Activating Protein family;Ras GTPase-activating protein gap-1): involved in, IGI with let-60 PMID:26469632; IMP PMID:26469632
- gap-3 (Ras-GAP domain-containing protein;SH2 domain-containing protein): involved in, IGI with gap-2 PMID:26469632
- let-60 (Ras protein let-60): involved in, IGI with gap-1 PMID:26469632
- pkc-1 (Protein kinase C;Protein kinase C-like 1B): involved in, IMP (has input sodium chloride) PMID:20837997
- casy-1 (Calsyntenin C-terminal domain-containing protein;Secreted calsyntenin-1): involved in, IMP PMID:18381821; IMP PMID:19287492
- hen-1 (HEsitatioN behavior): involved in, IMP PMID:12062106
- dyf-11 (TRAF3-interacting protein 1): involved in, IMP (has input sodium chloride) PMID:20837997
- gcy-22 (Receptor-type guanylate cyclase gcy-22): involved in, IMP (has input sodium chloride) PMID:20837997
- aho-3 (Alpha/beta hydrolase domain-containing protein aho-3): involved in, IMP PMID:22512337
- ttx-3 (LIM/homeobox protein ttx-3): involved in, IMP PMID:12062106
- gap-2 (Ras GTPase-activating protein gap-2): involved in, IGI with gap-3 PMID:26469632
- mut-7 (Exonuclease mut-7): involved in, IMP PMID:25108196

Further genes annotated to more specific terms (18):
- bbs-8 (Tetratricopeptide repeat protein 8)
- daf-11 (Receptor-type guanylate cyclase daf-11;guanylate cyclase)
- daf-22 (Non-specific lipid-transfer protein-like 2)
- dcr-1 (Death-promoting deoxyribonuclease)
- egl-4 (cGMP-dependent protein kinase;cGMP-dependent protein kinase egl-4)
- elpc-1 (Elongator complex protein 1)
- elpc-3 (Elongator complex protein 3)
- fbf-1 (Fem-3 mRNA-binding factor 1)
- gpa-2 (Guanine nucleotide-binding protein alpha-2 subunit)
- hpl-2 (Chromobox protein homolog hpl-2)
- ins-6 (putative insulin-like peptide beta-type 5)
- ins-7 (Insulin-like peptide 7;putative insulin-like peptide beta-type 4)
- nep-2 (Neprilysin-2)
- nrde-3 (Nuclear RNAi defective-3 protein)
- odr-1 (guanylate cyclase)
- olrn-1 (G_PROTEIN_RECEP_F1_2 domain-containing protein)
- sra-11 (Serpentine receptor class alpha-11)
- tax-6 (Serine/threonine-protein phosphatase 2B catalytic subunit)

Identifier: GO:0008306
Synonyms: classical conditioning; conditional learning; conditional response; Pavlovian conditioning
Parent terms: is a learning
Child terms with annotated genes: olfactory learning (21)
